Disease: thyroid dyshormonogenesis 3
Species: Homo sapiens
Database: GenCC gene-disease validity submissions
Identifier: MONDO:0010135

Genes (1):
- TG (thyroglobulin): strong (autosomal recessive, Labcorp Genetics (formerly Invitae)) PMID:250556 PMID:251032; strong (autosomal recessive, PanelApp Australia) PMID:12915634 PMID:18631008
